chr3 44864433 44867362
Sus scrofa, miEAA, miRBase Cluster precursor

microRNAs (3):
ssc-let-7a-2 ssc-let-7d ssc-let-7f-2
